chemokine receptor activity
Macaca mulatta, Gene Ontology annotations

Combining with a chemokine, and transmitting the signal from one side of the membrane to the other to initiate a change in cell activity. Chemokines are a family of small chemotactic cytokines; their name is derived from their ability to induce directed chemotaxis in nearby responsive cells. All chemokines possess a number of conserved cysteine residues involved in intramolecular disulfide bond formation. Some chemokines are considered pro-inflammatory and can be induced during an immune response to recruit cells of the immune system to a site of infection, while others are considered homeostatic and are involved in controlling the migration of cells during normal processes of tissue maintenance or development. Chemokines are found in all vertebrates, some viruses and some bacteria.

Identifier: GO:0004950
Parent terms: is a G protein-coupled chemoattractant receptor activity; is a cytokine receptor activity
Child terms with annotated genes: C-C chemokine receptor activity (26); C-X-C chemokine receptor activity (9); C-X3-C chemokine receptor activity (1)
Aspect: molecular function
Evidence codes: IBA biological aspect of ancestor; IEA electronic annotation

Genes annotated directly (1):
- ACKR1 (atypical chemokine receptor 1): enables, IBA

Genes annotated directly: enables, IEA (19):
- CCR8 (C-C motif chemokine receptor 8)
- CCR6 (C-C motif chemokine receptor 6)
- XCR1 (X-C motif chemokine receptor 1)
- GPR35 (G protein-coupled receptor 35)
- CCR3 (C-C motif chemokine receptor 3)
- CCR5 (C-C motif chemokine receptor 5)
- CXCR2 (C-X-C motif chemokine receptor 2)
- CCR7 (C-C motif chemokine receptor 7)
- CXCR4 (C-X-C motif chemokine receptor 4)
- CCR2 (C-C motif chemokine receptor 2)
- CCR4 (C-C motif chemokine receptor 4)
- CXCR3 (C-X-C motif chemokine receptor 3)
- ACKR2 (atypical chemokine receptor 2)
- CXCR6 (C-X-C motif chemokine receptor 6)
- CCRL2 (C-C motif chemokine receptor like 2)
- ACKR4 (atypical chemokine receptor 4)
- CCR1 (C-C motif chemokine receptor 1)
- CCR9 (C-C motif chemokine receptor 9)
- CCR10 (C-C motif chemokine receptor 10)

Further genes annotated to more specific terms (9):
- MRGPRX2 (MAS related GPR family member X2)
- CXCR5 (C-X-C motif chemokine receptor 5)
- CXCR1 (C-X-C motif chemokine receptor 1)
- MRGPRX1 (MAS-related GPR, member X1)
- CX3CR1 (C-X3-C motif chemokine receptor 1)
- ACKR3 (atypical chemokine receptor 3)
- GPR25 (G protein-coupled receptor 25)
- MAS1 (MAS1 proto-oncogene, G protein-coupled receptor)
- GPR75 (G protein-coupled receptor 75)
